# positive regulation of protein ubiquitination

Organism: Drosophila melanogaster
Source: Gene Ontology annotations
Aspect: biological process
Evidence codes: IBA biological aspect of ancestor; IDA direct assay; IGI genetic interaction; IMP mutant phenotype; ISS sequence or structural similarity

Any process that activates or increases the frequency, rate or extent of the addition of ubiquitin groups to a protein.

Genes annotated directly (9):
- Cul1 (Cullin 1): involved in, IMP PMID:30685895
- Diap1 (Death-associated inhibitor of apoptosis 1): involved in, IDA PMID:19026784; IBA
- dod (dodo): involved in, IDA (has input Cf2) PMID:11389437
- FipoQ (F-box involved in polyQ pathogenesis): involved in, IMP PMID:30685895; IBA
- fu (fused): involved in, IMP PMID:21145463
- Rabex-5 (Rabaptin-5-associated exchange factor for Rab5): involved in, IDA PMID:20655224
- Rack1 (Receptor of activated protein kinase C 1): involved in, IGI with slmb PMID:32467643
- rpr (reaper): involved in, IDA PMID:12021769
- STUB1 (STIP1 homology and U-box containing protein 1): involved in, ISS PMID:10330192

Genes annotated directly: involved in, IBA (4):
- Ndfip (Nedd4 family interacting protein)
- Diap2 (Death-associated inhibitor of apoptosis 2)
- FANCI (Fanconi anemia complementation group I)
- CG4911 (uncharacterized protein)

Identifier: GO:0031398
Synonyms: up regulation of protein ubiquitination; up-regulation of protein ubiquitination; upregulation of protein ubiquitination
Parent terms: is a regulation of protein ubiquitination; is a positive regulation of protein modification by small protein conjugation or removal
Regulates: positively regulates protein ubiquitination
